# Alcohol abuse

Organism: Homo sapiens
Source: DisGeNET, curated associations
Class: Mental or Behavioral Dysfunction

Associated genes (67):
- CYP2E1 (cytochrome P450 family 2 subfamily E member 1): score 0.74; CTD, PSYGENET; 6 papers
- NPY (neuropeptide Y): score 0.72; CTD, PSYGENET; 3 papers
- ADH1B (alcohol dehydrogenase 1B (class I), beta polypeptide): score 0.60; CTD, PSYGENET; 8 papers
- ALDH2 (aldehyde dehydrogenase 2 family member): score 0.60; CTD, PSYGENET; 7 papers
- DRD2 (dopamine receptor D2): score 0.57; PSYGENET; 5 papers
- ADH1C (alcohol dehydrogenase 1C (class I), gamma polypeptide): score 0.53; CTD, PSYGENET; 5 papers
- HTR2A (5-hydroxytryptamine receptor 2A): score 0.51; CTD, PSYGENET; 2 papers
- MMP2 (matrix metallopeptidase 2): score 0.51; PSYGENET; 1 papers
- OPRM1 (opioid receptor mu 1): score 0.51; CTD, PSYGENET; 3 papers
- SLC6A4 (solute carrier family 6 member 4): score 0.51; CTD, PSYGENET; 4 papers
- CRH (corticotropin releasing hormone): score 0.50; PSYGENET; 1 papers
- AKR1A1 (aldo-keto reductase family 1 member A1): score 0.34; PSYGENET; 5 papers
- DRD4 (dopamine receptor D4): score 0.33; PSYGENET; 2 papers
- F2 (coagulation factor II, thrombin): score 0.33; PSYGENET; 2 papers
- GAL (galanin and GMAP prepropeptide): score 0.33; PSYGENET; 4 papers
- APOE (apolipoprotein E): score 0.32; PSYGENET; 1 papers
- COMT (catechol-O-methyltransferase): score 0.32; CTD; 1 papers
- EGFR (epidermal growth factor receptor): score 0.32; PSYGENET; 1 papers
- GABRA2 (gamma-aminobutyric acid type A receptor subunit alpha2): score 0.32; CTD; 1 papers
- HFE (homeostatic iron regulator): score 0.32; PSYGENET; 1 papers
- MAOA (monoamine oxidase A): score 0.32; PSYGENET; 2 papers
- SNCA (synuclein alpha): score 0.32; CTD; 1 papers
- TLR4 (toll like receptor 4): score 0.32; PSYGENET; 2 papers
- BMAL2 (basic helix-loop-helix ARNT like 2): score 0.32; PSYGENET; 2 papers
- ABO (ABO, alpha 1-3-N-acetylgalactosaminyltransferase and alpha 1-3-galactosyltransferase): score 0.31; PSYGENET; 1 papers
- ADH4 (alcohol dehydrogenase 4 (class II), pi polypeptide): score 0.31; PSYGENET; 1 papers
- ALDH1A1 (aldehyde dehydrogenase 1 family member A1): score 0.31; PSYGENET; 1 papers
- BDNF (brain derived neurotrophic factor): score 0.31; PSYGENET; 3 papers
- CNR2 (cannabinoid receptor 2): score 0.31; PSYGENET; 1 papers
- DRD3 (dopamine receptor D3): score 0.31; PSYGENET; 1 papers
- FN1 (fibronectin 1): score 0.31; PSYGENET; 1 papers
- FYN (FYN proto-oncogene, Src family tyrosine kinase): score 0.31; PSYGENET; 1 papers
- LDLR (low density lipoprotein receptor): score 0.31; PSYGENET; 1 papers
- POMC (proopiomelanocortin): score 0.31; PSYGENET; 3 papers
- SHBG (sex hormone binding globulin): score 0.31; CTD; 1 papers
- TF (transferrin): score 0.31; CTD; 2 papers
- TPH2 (tryptophan hydroxylase 2): score 0.31; PSYGENET; 1 papers
- CCKAR (cholecystokinin A receptor): score 0.30; CTD; 1 papers
- CHRNA3 (cholinergic receptor nicotinic alpha 3 subunit): score 0.30; CTD; 1 papers
- CHRNA5 (cholinergic receptor nicotinic alpha 5 subunit): score 0.30; CTD; 1 papers
- FSHB (follicle stimulating hormone subunit beta): score 0.30; CTD; 1 papers
- GABBR1 (gamma-aminobutyric acid type B receptor subunit 1): score 0.30; CTD; 1 papers
- GABRA1 (gamma-aminobutyric acid type A receptor subunit alpha1): score 0.30; PSYGENET; 1 papers
- GABRG2 (gamma-aminobutyric acid type A receptor subunit gamma2): score 0.30; CTD; 1 papers
- GATA4 (GATA binding protein 4): score 0.30; CTD; 1 papers
- GGT1 (gamma-glutamyltransferase 1): score 0.30; CTD; 1 papers
- GHSR (growth hormone secretagogue receptor): score 0.30; CTD; 1 papers
- HTR1A (5-hydroxytryptamine receptor 1A): score 0.30; PSYGENET; 1 papers
- IGF1 (insulin like growth factor 1): score 0.30; PSYGENET; 1 papers
- IL17A (interleukin 17A): score 0.30; PSYGENET; 1 papers
- LHB (luteinizing hormone subunit beta): score 0.30; CTD; 1 papers
- NPY2R (neuropeptide Y receptor Y2): score 0.30; CTD; 1 papers
- NPY5R (neuropeptide Y receptor Y5): score 0.30; PSYGENET; 1 papers
- PDE4B (phosphodiesterase 4B): score 0.30; CTD; 1 papers
- PDYN (prodynorphin): score 0.30; CTD; 2 papers
- TAS2R38 (taste 2 receptor member 38): score 0.30; CTD; 1 papers
- SLC6A3 (solute carrier family 6 member 3): score 0.30; PSYGENET; 1 papers
- TACR1 (tachykinin receptor 1): score 0.30; CTD; 1 papers
- TACR3 (tachykinin receptor 3): score 0.30; CTD; 1 papers
- TLR2 (toll like receptor 2): score 0.30; PSYGENET; 1 papers
- GALR3 (galanin receptor 3): score 0.30; PSYGENET; 1 papers
- MPDZ (multiple PDZ domain crumbs cell polarity complex component): score 0.30; PSYGENET; 1 papers
- TBX19 (T-box transcription factor 19): score 0.30; CTD; 1 papers
- GPHN (gephyrin): score 0.30; CTD; 1 papers
- SIRT1 (sirtuin 1): score 0.30; PSYGENET; 1 papers
- CDK20 (cyclin dependent kinase 20): score 0.30; CTD; 1 papers
- TAS2R16 (taste 2 receptor member 16): score 0.30; CTD; 2 papers

UMLS: C0085762
